pterygium
Xenopus laevis, Alliance of Genome Resources disease annotations

A corneal disease that is characterized by a triangular tissue growth located in cornea of the eye that is the result of collagen degeneration and fibrovascular proliferation.

Identifier: DOID:0002116
Synonyms: pterygiums; surfer's eye
Parent terms: is a corneal disease
Evidence codes: IEA electronic annotation

Associated genes (23):
- cat.2.L (catalase, gene 2 L homeolog): marker via orthology, IEA based on CAT (Hsa)
- cat.2.S (catalase, gene 2 S homeolog): marker via orthology, IEA based on CAT (Hsa)
- cat.3.L (catalase, gene 3 L homeolog): marker via orthology, IEA based on CAT (Hsa)
- cat.3.S (catalase, gene 3 S homeolog): marker via orthology, IEA based on CAT (Hsa)
- cat.L (catalase, gene 1 L homeolog): marker via orthology, IEA based on CAT (Hsa)
- fgf2.L (fibroblast growth factor 2 L homeolog): marker via orthology, IEA based on FGF2 (Hsa)
- fgf2.S (fibroblast growth factor 2 S homeolog): marker via orthology, IEA based on FGF2 (Hsa)
- gstm1.S (glutathione S-transferase mu 1 S homeolog): implicated via orthology, IEA based on GSTM1 (Hsa)
- kdr.L (kinase insert domain receptor L homeolog): marker via orthology, IEA based on KDR (Hsa)
- kdr.S (kinase insert domain receptor S homeolog): marker via orthology, IEA based on KDR (Hsa)
- mmp2.S (matrix metallopeptidase 2 S homeolog): implicated via orthology, IEA based on MMP2 (Hsa)
- mmp9.2.L (matrix metallopeptidase 9 gene 2 L homeolog): marker via orthology, IEA based on MMP9 (Hsa)
- mmp9.2.S (matrix metallopeptidase 9 gene 2 S homeolog): marker via orthology, IEA based on MMP9 (Hsa)
- mmp9.S (matrix metallopeptidase 9 gene 1 S homeolog): marker via orthology, IEA based on MMP9 (Hsa)
- ogg1.L (8-oxoguanine DNA glycosylase L homeolog): implicated via orthology, IEA based on OGG1 (Hsa)
- pecam1.L (platelet and endothelial cell adhesion molecule 1 L homeolog): marker via orthology, IEA based on PECAM1 (Hsa)
- pecam1.S (platelet and endothelial cell adhesion molecule 1 S homeolog): marker via orthology, IEA based on PECAM1 (Hsa)
- tp53.L (tumor protein p53 L homeolog): marker via orthology, IEA based on TP53 (Hsa)
- tp53.S (tumor protein p53 S homeolog): marker via orthology, IEA based on TP53 (Hsa)
- vegfa.L (vascular endothelial growth factor A L homeolog): marker via orthology, IEA based on VEGFA (Hsa)
- vegfa.S (vascular endothelial growth factor A S homeolog): marker via orthology, IEA based on VEGFA (Hsa)
- vegfc.L (vascular endothelial growth factor C L homeolog): marker via orthology, IEA based on VEGFC (Hsa)
- vegfc.S (vascular endothelial growth factor C S homeolog): marker via orthology, IEA based on VEGFC (Hsa)
